Curated Gene Ontology annotations of one organism
Evidence codes: IDA direct assay

viral release from host cell by cytolysis (biological process, GO:0044659)
- lysAB2 (Glycoside hydrolase family 19 catalytic domain-containing protein): involved in, IDA PMID:21264466

Organism: Acinetobacter phage phiAB2
